Gene list: cpa
Species: Homo sapiens
Database: Harmonizome dataset GeneRIF Biological Term Annotations
Set type: biological term
Association: gene-biological term associations from literature-supported statements describing functions of genes
Measurement: association by literature curation

Genes (10):
- ABCB1 (ATP binding cassette subfamily B member 1)
- ADORA1 (adenosine A1 receptor)
- CPA1 (carboxypeptidase A1)
- CPO (carboxypeptidase O)
- HDAC2 (histone deacetylase 2)
- NR3C1 (nuclear receptor subfamily 3 group C member 1)
- PPIA (peptidylprolyl isomerase A)
- SDHD (succinate dehydrogenase complex subunit D)
- TERT (telomerase reverse transcriptase)
- USF1 (upstream transcription factor 1)
